# proteasome regulatory particle assembly

Organism: Danio rerio
Source: Gene Ontology annotations
Aspect: biological process
Evidence codes: IBA biological aspect of ancestor; IEA electronic annotation

The aggregation, arrangement and bonding together of a mature, active proteasome regulatory particle complex.

Genes annotated directly (1):
- psmd9 (proteasome 26S subunit, non-ATPase 9): involved in, IEA; IBA

Identifier: GO:0070682
Synonyms: proteasome regulatory complex assembly
Parent terms: is a proteasome assembly
